Disease: Joubert syndrome 25
Species: Caenorhabditis elegans
Database: Alliance of Genome Resources disease annotations
Description: A Joubert syndrome characterized by delayed psychomotor development, oculomotor apraxia, and molar tooth sign on brain MRI that has material basis in homozygous or compound heterozygous mutation in the CEP104 gene on chromosome 1p36.
Identifier: DOID:0110994
Synonyms: JBTS25
Parent terms: is a Joubert syndrome
Evidence codes: IEA electronic annotation

Associated genes (1):
- T06D8.2 (UVR domain-containing protein): implicated via orthology, IEA based on CEP104 (Hsa)
